Compound: ML146 Analog
Species: Homo sapiens
Database: Probes & Drugs

Targets (4):
- MAPK1 (mitogen-activated protein kinase 1): biochemical pActivity 5.4
- AMPC: biochemical pActivity 6.0
- ALDH1A1 (aldehyde dehydrogenase 1 family member A1): biochemical pActivity 5.5
- TSHR (thyroid stimulating hormone receptor): biochemical pActivity 5.0
